Organism: Homo sapiens
Source: miEAA, miRBase Cluster precursor

microRNAs (2):
hsa-mir-483, hsa-mir-4686

microRNA set: chr11 2134134 2173138
